Annexin A5 (ANXA5)
Therapeutic Target Database, clinical trial target

Gene: ANXA5
Synonyms: Vascular anticoagulantalpha; Vascular anticoagulant-alpha; VACalpha; VAC-alpha; Thromboplastin inhibitor; Placental anticoagulant protein I; Placental anticoagulant protein 4; PP4; PAPI; PAP-I; Lipocortin V; Endonexin II; ENX2; Calphobindin I; CBPI; CBP-I; Annexin5; Annexin-5; Annexin V; Anchorin CII; ANX5
Class: Annexin protein
Function: This protein is an anticoagulant protein that acts as an indirect inhibitor of the thromboplastin-specific complex, which is involved in the blood coagulation cascade.

Drugs by highest clinical status
Phase 2: Diannexin (modulator)
